Organism: Homo sapiens
Source: Harmonizome dataset Pathway Commons Protein-Protein Interactions
Set type: interacting protein
Association: protein-protein associations from low-throughput or high-throughput protein-protein interaction data
Measurement: association by data aggregation

Genes (34):
ABI2, ABL1, ABL2, BRK1, CDC42, CDH2, CTNNA1, CTNNB1, CTNND1, CYFIP1, DCC, GPC1, MAPK12, MAPK14, NCKAP1, NTN1, NTN3, NTN4, NTNG1, NTNG2, RAC1, RAC2, RHOC, ROBO2, ROBO4,
SLIT1, SLIT2, SRGAP1, SRGAP2, TUBB3, TUBB4A, UBC, USP33, WASF1

Gene list: ROBO1
roundabout, axon guidance receptor, homolog 1 (Drosophila). Bilateral symmetric nervous systems have special midline structures that establish a partition between the two mirror image halves. Some axons project toward and across the midline in response to long-range chemoattractants emanating from the midline. The product of this gene is a member of the immunoglobulin gene superfamily and encodes an integral membrane protein that functions in axon guidance and neuronal precursor cell migration. This receptor is activated by SLIT-family proteins, resulting in a repulsive effect on glioma cell guidance in the developing brain. A related gene is located at an adjacent region on chromosome 3. Multiple transcript variants encoding different isoforms have been found for this gene. [provided by RefSeq, Mar 2009] (NCBI Entrez Gene Database, 6091)
Link: http://www.ncbi.nlm.nih.gov/gene/6091
